Disease: McKusick-Kaufman syndrome
Species: Danio rerio
Database: Alliance of Genome Resources disease annotations
Description: A syndrome characterized by neonatal onset of genitourinary malformations, especially hydrometrocolpos, polydactyly, and, more rarely, heart or gastrointestinal malformations that has material basis in homozygous or compound heterozygous mutation in MKKS on 20p12.2.
Identifier: DOID:0111255
Synonyms: HMCS; hydrometrocolpos, postaxial polydactyly, and congenital heart malformation; hydrometrocolpos-postaxial polydactyly syndrome; hydrometrocolpos syndrome; MKKS
Parent terms: is a autosomal recessive disease; is a polydactyly; is a congenital heart disease; is a syndrome; is a uterine disease; is a Hydrocolpos; is a Multiple Abnormalities
Evidence codes: IEA electronic annotation

Associated genes (1):
- mkks (MKKS centrosomal shuttling protein): implicated via orthology, IEA based on MKKS (Hsa)
